5-azacytidine
Homo sapiens, DSigDB

Evidence: text mining of abstracts

Genes named with it (47):
- PR@: PMID 21767242, 23627920, 20861661, 21067443, 23420388, 24919593
- DES (desmin): PMID 22009486, 22847293, 21476855, 24273984, 22396125, 19926393
- YWHAG (tyrosine 3-monooxygenase/tryptophan 5-monooxygenase activation protein gamma): PMID 24239174, 22499047, 21080340, 23499498, 22177456, 24185502
- MSC (musculin): PMID 22496879, 21098445, 23807784, 21903280, 22395895, 24109689
- DNMT3A (DNA methyltransferase 3 alpha): PMID 23065456, 22385097, 24608733, 22187331, 21913078, 23100393
- IL6 (interleukin 6): PMID 23802625, 23802625, 21279994, 21279994, 21859842
- CD4 (CD4 molecule): PMID 24681961, 24757283, 24641670, 24323136, 22187331, 20589076
- NSG1 (neuronal vesicle trafficking associated 1): PMID 20396957, 23678289, 23921628, 21229291, 19459041
- CASP3 (caspase 3): PMID 20092982, 20060001, 22916295, 21789899, 23943192, 22438247
- BCL2 (BCL2 apoptosis regulator): PMID 22577154, 22893484, 23159945, 23394086, 23085751, 21674861
- IL10 (interleukin 10): PMID 22187331, 22187331, 20589076, 21986577, 21986577, 21856273
- GJA1 (gap junction protein alpha 1): PMID 23224352, 23881855, 23923967, 21034633, 22702059, 24034103
- AURKB (aurora kinase B): PMID 23613521, 23071272, 23836986, 24571716, 21425542, 23526416
- SERPINA1 (serpin family A member 1): PMID 21839064, 21219604, 22126297, 20668305, 23254386
- TP53 (tumor protein p53): PMID 21903246, 23297687, 23297687, 24836762, 23924947, 24034103
- PYCARD (PYD and CARD domain containing): PMID 22934763, 21036703, 22110197, 20070436, 23514754
- HBB (hemoglobin subunit beta): PMID 23345248, 23428887, 21816373, 23335565, 23071272, 19959380
- NPM1 (nucleophosmin 1): PMID 23836986, 22230298, 23633923, 23526416, 23526416, 24674452
- SOX2 (SRY-box transcription factor 2): PMID 21488722, 24603866, 22069467, 21994000, 20615461, 23298400
- POTEF (POTE ankyrin domain family member F): PMID 24273984, 22702059, 23230735, 22097810, 20070436
- PITX2 (paired like homeodomain 2): PMID 20735989, 21925646, 20079429, 23624957, 23633923, 20484983
- MYC (MYC proto-oncogene, bHLH transcription factor): PMID 25061731, 24030150, 22289496, 22614021, 23273547, 24257751
- FGF13 (fibroblast growth factor 13): PMID 24390172, 21473854, 21473854, 23718072, 23546871
- CD44 (CD44 molecule (IN blood group)): PMID 21878326, 20556569, 23546871, 21971826, 22592978
- TSC1 (TSC complex subunit 1): PMID 24175838, 22252522, 22109647, 24756801, 24190027, 20442313
- APOBEC3B (apolipoprotein B mRNA editing enzyme catalytic subunit 3B): PMID 20810283, 24045660, 23898051, 23287564, 23479503, 21598398
- IDH2 (isocitrate dehydrogenase (NADP(+)) 2): PMID 22915641, 24077805, 24077805, 24688109, 24622842, 24045501
- EGFR (epidermal growth factor receptor): PMID 23085751, 21901396, 23095522, 23095522, 21224363
- DDR2 (discoidin domain receptor tyrosine kinase 2): PMID 21943675, 24300456, 21037081, 21372219, 21181272, 20718950
- INS (insulin): PMID 22015556, 21472713, 23696663, 23627894, 23907406, 25020310
- CSH1 (chorionic somatomammotropin hormone 1): PMID 22915150, 23257466, 23530769, 23921628, 22056872, 24105402
- CD34 (CD34 molecule): PMID 22503131, 22382018, 22343522, 22396125, 20556569, 24723056
- PTPRC (protein tyrosine phosphatase receptor type C): PMID 22396125, 21789899, 20556569, 24723056, 23546871
- CDH2 (cadherin 2): PMID 23923967, 20497178, 23906757, 22717556, 21764905, 21764905
- SLC22A3 (solute carrier family 22 member 3): PMID 21488722, 23643160, 24603866, 21396694, 20486789, 24073944
- CYP2C8 (cytochrome P450 family 2 subfamily C member 8): PMID 20119716, 20119716, 20119716, 22507189, 22507189
- FOXP3 (forkhead box P3): PMID 21499129, 21499129, 23242597, 24641670, 20424188, 19887673
- CDKN2A (cyclin dependent kinase inhibitor 2A): PMID 22099988, 21572997, 20497178, 22248274, 22248274, 22248274
- AVSD1 (atrioventricular septal defect 1): PMID 24123331, 23006419, 24385773, 23865318, 22954287, 20835911
- HDAC2 (histone deacetylase 2): PMID 23065456, 23065456, 23633923, 23633923, 22056872
- THY1 (Thy-1 cell surface antigen): PMID 21878326, 20556569, 24723056, 25020310, 21971826, 22592978
- TACR2 (tachykinin receptor 2): PMID 21789899, 21753787, 23514754, 23026201, 20980350
- DNMT1 (DNA methyltransferase 1): PMID 22609058, 22609058, 21572997, 21572997, 23065456, 22385097
- NKX2-6 (NK2 homeobox 6): PMID 21476855, 23006419, 24109689, 22954287, 20835911, 23463713
- EPHB2 (EPH receptor B2): PMID 23747406, 21372219, 22559742, 22126297, 20668305
- PCNA (proliferating cell nuclear antigen): PMID 24945576, 24170728, 21196336, 23678289, 22230298
- TNF (tumor necrosis factor): PMID 22150093, 24297862, 19887673, 21279994, 21279994, 24757092
